Kinase: PKN1 (protein kinase N1)
Organism: Homo sapiens
Source: KEA3, PhosphoSitePlus 2021 library
Content: substrates from PhosphoSitePlus

Substrates (8):
H3C1, HDAC9, PKN1, EGFR, CLIP1, MAPT, HDAC5, MEFV
